microRNA set: positive regulation of epithelial to mesenchymal transition involved in endocardial cushion formation (GO:1905007)
Species: Rattus norvegicus
Database: miEAA, GO Annotations indirect mature

microRNAs (9):
- rno-miR-130a-3p
- rno-miR-200a-3p
- rno-miR-208a-3p
- rno-miR-290
- rno-miR-30a-5p
- rno-miR-30b-5p
- rno-miR-30c-5p
- rno-miR-30e-5p
- rno-miR-382-5p
